Organism: Homo sapiens
Source: miEAA, GO Annotations indirect mature

microRNAs (1):
- hsa-miR-335-5p

microRNA set: beta-1,4-mannosylglycoprotein 4-beta-N-acetylglucosaminyltransferase activity (GO:0003830)
